# GAUGAUA

Organism: Homo sapiens
Source: miEAA, miRBase Seed family mature

microRNAs (1):
- hsa-miR-3682-3p
